congenital disorder of glycosylation type IIbb
Danio rerio, Alliance of Genome Resources disease annotations

A congenital disorder of glycosylation type II that is characterized by global developmental delay, severely impaired intellectual development, microcephaly, epilepsy, facial dysmorphism, and variable neurologic findings and that has material basis in homozygous mutation in the COG3 gene on chromosome 13q14.

Identifier: DOID:0051047
Synonyms: CDG2BB; CDG IIbb; CDGIIBB
Parent terms: is a congenital disorder of glycosylation type II; is a autosomal recessive disease
Evidence codes: IEA electronic annotation

Associated genes (1):
- cog3 (component of oligomeric golgi complex 3): implicated via orthology, IEA based on COG3 (Hsa)
